Disease: hypertrophic pyloric stenosis
Species: Danio rerio
Database: Alliance of Genome Resources disease annotations
Description: A pyloric stenosis characterized by the enlargement of the muscle surrounding the pylorus, causing severe projectile non-bilious vomiting.
Identifier: DOID:12638
Synonyms: congenital hypertrophic pyloric stenosis; congenital or infantile stricture of pylorus; MIM:PS179010
Parent terms: is a pyloric stenosis
Evidence codes: IEA electronic annotation

Associated genes (1):
- nos1 (nitric oxide synthase 1 (neuronal)): implicated via orthology, IEA based on Nos1 (Mmu)
